Gene set: PMC3515772-11481 2012 9409 MOESM1 ESM.xls-HAND Vs AD Vs MS-Up-regulated Genes In HAND AD And MS
Species: Homo sapiens
Database: Enrichr library Rummagene signatures
Study: PMC3515772
Set type: gene sets mined from supplementary tables of open-access papers
Resource: https://rummagene.com/

Labelled up (63):
CKLF, HLA-DQA2, CEBPB, TGFB2, SH3GLB1, IRF2, HLA-DQA1, RER1, ANGPT1, MICA, DDR1, PRDX1, CD44, ZZZ3, PMP22, CLIC1, FCGR2A, FCGR2C, MBP, ATF4, SOCS3, IL10RB, ABCA1, FCER1G, RP2,
FAABTP, BCL6, C4B, MAT2A, PPIB, BACE2, RELA, FCGR2B, C4A, B2M, VPS13C, TF, CTBP2, POLDIP3, C4B_2, GPI, HOXD3, ITPKB, ITGB5, DTX3L, YBX3, ADM, STAT3, ETV5, UBE2I,
LRRFIP1, FOS, ZNF367, ITGB2, KAT7, CD14, DDR2, VIM, TNC, ANO6, MICB, SLC7A2, FNDC3B
